Organism: Homo sapiens
Source: ChEA3 tissue library, innate immunity
Content: genes co-expressed with the factor in samples of this tissue

Co-expressed genes (300):
SOX12, PRRC2B, MTSS2, SMARCC2, ARHGAP35, PIP4K2B, GOLGA2P7, CLSTN1, MTA1, CTIF, DPYSL5, SALL2, NLGN3, KCNQ2, SBK1, MEX3A, NR2F2, SOX2, SEPTIN3, SOBP, RAB6B, SMARCA4, CRMP1, ARHGAP33, APC2,
STX1B, SV2A, PODXL2, ZNF853, MEGF8, CLSTN3, ATCAY, ATAT1, POU3F3, PALM, NYAP1, GRIK5, ADGRB2, CACNG4, CNTFR, CORO2B, CASTOR3P, LRRC4B, BCL9, TFAP2B, ABCA3, EFNB3, FGF11, ZNF423, KIF1A,
JPH4, B4GAT1, NFIX, B4GALNT4, ATP1A3, TUBB2B, ST8SIA2, PTPRF, AUTS2, SEMA5B, CACNG7, MAPT, L1CAM, DPYSL4, BRSK2, NKAIN1, CBX1, RND2, ARHGEF25, LMX1B, ADGRL1, RAB3A, DCLK2, CADM4, NUDT3,
ARK2C, TNPO2, JAM2, SLC22A17, PCDHGB6, B3GAT1, RCOR2, KCTD15, NLGN2, ZIC4, NSG2, CLIP3, KIF3C, GNAO1, SYT13, APLP1, DAB2IP, BSN, CHD7, TMEM132C, GOLGA2P10, PDZD4, DBN1, ABAT, ZIC1,
MCF2L, SLAIN1, CTNND2, FEZ1, LMTK3, SEMA6A, TCF3, TMEM59L, LYPD1, AGAP1, RGS8, NDRG4, MAP6, MLLT11, PRR36, TAGLN3, STMN3, RGMA, CALB2, USP22, GRIA1, TSPAN11, TTYH1, SNCAIP, KIAA1549L,
NMNAT2, DISP3, BRSK1, NCAN, MSL1, TTC3, PCGF2, SHC3, KIF5A, SYT11, SHROOM2, PTPRD, TRIM67, MAPK8IP1, DPP10, LRP4, CELSR2, ZC3H13, CADM3, APBA2, POU3F2, PSD2, CPLX2, PCBP2, BOC,
SDK1, GPT2, GPC2, MORN4, RBFOX2, UBE2QL1, DDR1, MAGED4, ADCY1, ABI2, FAM131B, KLHDC8A, MAGED4B, STMN4, NFATC4, SEPTIN5, WASF3, CRB2, IFT140, CSPG5, CHST10, DLG5, ANK2, CTXN1, DPYSL3,
KIAA1549, TMTC4, IGDCC4, IRX1, NRXN2, CASC3, FAM171A1, STMN2, AP2B1, NRCAM, CELSR3, EFNB2, NREP, MAGI1, DLG4, RGMB, ELMOD1, MPP2, FNBP1L, TMEM108, TCAF1, TUB, VANGL2, ZNF536, IRX2,
ZFYVE9, ADGRB3, SLIT1, PLXNB3, FMN2, SGCE, STOX2, SETD5, LLGL1, VAT1L, OBSL1, KIF26B, EVI5L, DACH1, NONO, NAP1L3, PNMA8A, CACHD1, CACNA1C, MAPK10, IGFBP2, PNMA2, PAX3, ADGRA3, IPO9,
SCN3B, ROBO1, HTATSF1, GPRASP2, FHOD3, DZIP1, ZNF521, MARCHF4, CD24, WNK2, MAST1, NOVA2, SOX1, IL17RD, ADGRG1, SNAP91, DAB1, SIX2, LDB2, NXPH4, DNER, FIBIN, SMIM10L2A, EN1, NOVA1,
TENM2, POU4F1, SERTAD4, KAZN, CPE, DDAH1, EBF2, CCDC184, PGAP4, SLC35F1, WNT3, NNAT, MN1, CDH2, SOX9, RBFOX1, ENO2, PPP2R2B, ZIC3, STXBP1, SLC17A6, PPFIA4, SCRN1, PCDHB2, ADGRL2,
NFASC, C14orf132, TRIM9, SPTBN1, TMEM35A, SCHIP1, MYH10, NPAS3, OLFM1, DLG3, RAB11FIP3, KIF5C, ADGRL3, PLXNA2, ADD2, LHFPL4, ADCYAP1, ISLR2, POU3F4, STK39, GPRASP1, ZNF532, DCHS1, PCBP4, GPM6A

Transcription factor: ZBTB12 (zinc finger and BTB domain containing 12)
